Organism: Homo sapiens
Source: Rat Genome Database disease ontology annotations
Evidence codes: EXP inferred from experiment; HDA high-throughput direct assay; HEP high-throughput expression pattern; IAGP association of genotype and phenotype; IDA direct assay; IEA electronic annotation; IEP expression pattern; IMP mutant phenotype; IPI physical interaction; ISO sequence orthology

Genes annotated directly (401):
- ABCB1: EXP from CTD PMID:12015757
- ABCC4: EXP from CTD PMID:17003774
- ACE: EXP from CTD PMID:18059164
- ACKR3: EXP from CTD PMID:22180778
- ACOD1: IEP PMID:37793345
- ACSBG1: IDA PMID:29067245
- ACVR2A: exacerbates, IEP PMID:30310521
- ADGRB1: IEP PMID:9772287
- ADORA2B: EXP from CTD PMID:27590504
- AGTR1: EXP from CTD PMID:18059164
- AGTR2: EXP from CTD PMID:18059164
- AHR: EXP from CTD PMID:21948867
- AKIRIN2: ISO PMID:18460465
- AKT2: IMP PMID:19491266
- ALDOA: EXP from CTD PMID:20562527
- ALK: EXP from CTD PMID:22986231
- ALOX5: EXP from CTD PMID:20061081
- AMIGO2 (adhesion molecule with Ig like domain 2): ISO PMID:28272394
- ANGPTL4 (angiopoietin like 4): EXP from CTD PMID:17130448
- ANTXR1: IDA PMID:22085271
- ANXA1: EXP from CTD PMID:20308542; ISO PMID:20308542; ISO PMID:20821804; 1 more | treatment, IDA PMID:20821804
- ANXA4: EXP from CTD PMID:17085005
- ANXA7: IEP PMID:11287641; IEP PMID:15073110
- APOE (apolipoprotein E): ISO PMID:22469977
- ARHGDIA: EXP from CTD PMID:20562527
- ARID1A: disease progression, ISO PMID:25975202
- ASMTL-AS1: EXP from CTD PMID:37300450
- ATP6V1C1: ISO PMID:24155661
- AXL: EXP from CTD PMID:26206560
- AZIN1: IDA PMID:29925690; IDA PMID:30563560
- BAX: IEP PMID:17288732
- BCL2: IEP PMID:12810203; IEP PMID:16826579
- BMP3: disease progression, HDA PMID:25009298
- BMP6: severity, IMP PMID:16166304
- BMP7 (bone morphogenetic protein 7): IEP PMID:12539225 | disease progression, IEP PMID:17895257
- BNIP3: disease progression, HDA PMID:25009298
- BRAF (B-Raf proto-oncogene, serine/threonine kinase): onset, IAGP PMID:25623140
- BRD4: IMP PMID:23950209
- BRMS1: EXP from CTD PMID:27501413
- BSG: EXP from CTD PMID:21956400
- CAB39: IDA PMID:28605041
- CACYBP: IEP PMID:18765951
- CALML3: HEP PMID:29445139 | ameliorates, IMP PMID:29445139
- CAP1: IEP PMID:19188911
- CASP3: IEP PMID:18064531
- CAT: EXP from CTD PMID:12538496
- CAV1: EXP from CTD PMID:20562527; ISO PMID:15355971 | treatment, IMP PMID:15334058
- CBX4: IDA PMID:24838576
- CBX5: IMP PMID:22900142
- CCL2: ISO PMID:19629725
- CCL20: EXP from CTD PMID:30603057
- CCL3: ISO PMID:18941229
- CCL5: treatment, ISO PMID:15692764
- CCN4: EXP from CTD PMID:30723155
- CCNA2: IEP PMID:14696091
- CCND1 (cyclin D1): IEP PMID:18715616 | treatment, IEP PMID:27431311
- CCND2: IDA PMID:15131050
- CCNE1: IEP PMID:11212263 | disease progression, ISO PMID:17671189
- CCR5: EXP from CTD PMID:35072892
- CD274: disease progression, IEP PMID:23340297
- CD44: EXP from CTD PMID:23098472; IEP PMID:18026989
- CD82 (CD82 molecule): EXP from CTD PMID:20075392; IAGP PMID:9254900; IEP PMID:12806379; 3 more
- CD86: ISO PMID:18360875
- CDH1: EXP from CTD PMID:17520682; IEP PMID:18008331 | treatment, IEP PMID:27431311
- CDH2: EXP from CTD PMID:23876460
- CDKL2: EXP from CTD PMID:25333262
- CDKN1A: IEP PMID:9194578
- CDKN2A: IDA PMID:18509008
- CFL1: EXP from CTD PMID:20562527
- CGA: IEP PMID:6768680
- CHEK1: IEP PMID:15448002
- CHUK: ISO PMID:17377533
- CIC: EXP from CTD PMID:27869830
- CLDN7: ISO PMID:23390083
- CLIC1: EXP from CTD PMID:20562527
- CLU: IMP PMID:20307318
- CREB1: EXP from CTD PMID:29179997
- CSF1: IEP PMID:18510570
- CSF1R: EXP from CTD PMID:1390197; IEP PMID:18510570 | exacerbates, ISO PMID:25005824
- CSF3: EXP from CTD PMID:7543699
- CST3: IEP PMID:12589965
- CSTA (cystatin A): EXP from CTD PMID:20461718
- CTLA4: IMP PMID:18049334 | disease progression, ISO PMID:15701862
- CTNNB1: EXP from CTD PMID:29106415; IEP PMID:18008331
- CTSB: IEP PMID:12589965
- CTSD: IEP PMID:10562684
- CTSH: IEP PMID:12589965
- CTU1: EXP from CTD PMID:27811057
- CTU2: EXP from CTD PMID:27811057
- CX3CR1: susceptibility, IEP PMID:16627550
- CXCL12: EXP from CTD PMID:21312072; IEP PMID:12761880 | treatment, IDA PMID:26330165
- CXCR3: ISO PMID:16885372
- CXCR4: EXP from CTD PMID:21312072; IEP PMID:16322285; IEP PMID:18487224; 1 more | ameliorates, IMP PMID:17634424; IMP PMID:25504108; IMP PMID:32037613; 1 more | disease progression, IEP PMID:24932250 | severity, HEP PMID:26546437
- CYP19A1: EXP from CTD PMID:28112739
- DAB2IP: severity, IEP PMID:26336990
- DAPK1: EXP from CTD PMID:17319784
- DAXX: IMP PMID:23539629
- DCN: IMP PMID:18688028
- DDR1: severity, IEP PMID:28743276; IEP PMID:29039472
- DDR2: ameliorates, ISO PMID:24293323
- DDX3X: IMP PMID:26087195
- DEK: EXP from CTD PMID:27811057
- DHFR: EXP from CTD PMID:19159907 | disease progression, ISO PMID:8149482
- DIO3: EXP from CTD PMID:26825960
- DMD: EXP from CTD PMID:24793134
- DNMT3B: IMP PMID:22330137
- DPYD: EXP from CTD PMID:17611699 | treatment, IMP PMID:11383214
- E2F1: severity, IEP PMID:29039472
- E2F8: EXP from CTD PMID:27683099
- ECEL1: disease progression, HDA PMID:25009298
- EDN1: ISO PMID:12941866
- EDNRA (endothelin receptor type A): ISO PMID:21183790
- EEF1B2: EXP from CTD PMID:17085005
- EEF2: EXP from CTD PMID:20562527
- EFNB2: IEP PMID:25012246
- EGF: EXP from CTD PMID:21942447
- EGFR: EXP from CTD PMID:17369752
- EHMT2: EXP from CTD PMID:20940408; IMP PMID:20940408
- EIF1AX: EXP from CTD PMID:17085005
- EIF4A2: EXP from CTD PMID:17085005
- ELP3: EXP from CTD PMID:27811057
- EML4: EXP from CTD PMID:22986231
- ENPP2: EXP from CTD PMID:26037280
- EPCAM (epithelial cell adhesion molecule): ISO PMID:23390083
- EPO: EXP from CTD PMID:16699298
- EPOR: EXP from CTD PMID:16699298
- ERBB2: EXP from CTD PMID:16984552; ISO PMID:11238891
- ERBB3 (erb-b2 receptor tyrosine kinase 3): EXP from CTD PMID:28114269; IEP PMID:17634423; IEP PMID:18559590 | disease progression, IEP PMID:26254096
- ERBB4: disease progression, IEP PMID:26254096
- ERCC1: EXP from CTD PMID:20801905 | disease progression, IEP PMID:26202595
- ERCC4 (ERCC excision repair 4, endonuclease catalytic subunit): EXP from CTD PMID:20372803
- ERP29: EXP from CTD PMID:17085005
- ESR1: EXP from CTD PMID:20104649
- ETV4: EXP from CTD PMID:27869830
- EZH2 (enhancer of zeste 2 polycomb repressive complex 2 subunit): IEP PMID:20132185; IEP PMID:24097870; IMP PMID:26265454
- EZR: EXP from CTD PMID:27137931
- F2: IEP PMID:22065054
- FADD: EXP from CTD PMID:16450001
- FAS: IEP PMID:17352235; ISO PMID:17918178
- FASLG: IEP PMID:17352235
- FGF13: EXP from CTD PMID:19917848
- FGFR1: ISO PMID:23576558
- FLT1: EXP from CTD PMID:21975929
- FN1: treatment, IEP PMID:27431311
- FSCN1: IEP PMID:15626919
- FTL: EXP from CTD PMID:17085005
- GAB2: EXP from CTD PMID:21996746
- GDF15 (growth differentiation factor 15): EXP from CTD PMID:23996089
- GJB1: EXP from CTD PMID:17978847
- GP1BA: ISO PMID:19727118
- GPCPD1: EXP from CTD PMID:25482527
- GPI: ISO PMID:20978190
- GPX2: EXP from CTD PMID:23867582
- HABP2: treatment, ISO PMID:22715430
- HAVCR2: disease progression, IAGP PMID:22472081
- HDAC3: EXP from CTD PMID:34973135; ISO PMID:24619412
- HGF: EXP from CTD PMID:25971889; IDA PMID:10688652; IEP PMID:11893931; 1 more
- HOXD10: disease progression, HDA PMID:25009298
- HPSE: EXP from CTD PMID:22240343
- HRH2 (histamine receptor H2): EXP from CTD PMID:6224980
- HSP90AA1: EXP from CTD PMID:20562527
- HSPA1A: EXP from CTD PMID:26984758
- IBSP: EXP from CTD PMID:22407340
- ICAM1: IEP PMID:10465581; IEP PMID:12923961
- ID1: EXP from CTD PMID:24910342
- IGF1: EXP from CTD PMID:18398872; IEP PMID:19375852; IEP PMID:23197685
- IGF1R: IEP PMID:16575403
- IGF2: ISO PMID:21859454
- IKZF1: IAGP PMID:31320627
- IL10: IDA PMID:16035616
- IL18: EXP from CTD PMID:12748951; IAGP PMID:19152241; IEP PMID:11215816; 1 more
- IL2: EXP from CTD PMID:17105418 | treatment, IDA PMID:8610104; IDA PMID:8642346; IDA PMID:9362156
- IL6: EXP from CTD PMID:21937440 | treatment, IMP PMID:28186964
- ITGB1: EXP from CTD PMID:23562787
- ITGB3: IAGP PMID:16831169; ISO PMID:21107114
- JAK2: treatment, IMP PMID:28186964
- JUP: IEP PMID:15619205
- KCNH1: disease progression, HDA PMID:25009298
- KDM6A: disease progression, IEP PMID:33291558
- KDR: IEP PMID:17465216
- KIF2C: disease progression, IEP PMID:18506187
- KISS1: IMP PMID:16283480
- KMT2B: IEP PMID:33291558
- KMT2D: disease progression, IAGP PMID:27875625
- KRAS: EXP from CTD PMID:8635384; ISO PMID:3552201 | disease progression, IAGP PMID:29032374 | treatment, IAGP PMID:26210240; IAGP PMID:27264476; IEP PMID:27431311
- KRT14: ISO PMID:9876218
- KRT20: IEP PMID:10931219
- L1CAM: treatment, IMP PMID:22095073; IMP PMID:22307136
- LAMC2 (laminin subunit gamma 2): IMP PMID:25591736
- LCN2: EXP from CTD PMID:24570342
- LECT2: EXP from CTD PMID:30453282
- LEF1: EXP from CTD PMID:27811057; IEP PMID:27067790
- LGALS3: EXP from CTD PMID:25882088
- LLGL2: EXP from CTD PMID:28114269
- LY96: EXP from CTD PMID:22180778
- MACC1: EXP from CTD PMID:36008464 | treatment, IEP PMID:27431311
- MALAT1: EXP from CTD PMID:24244343
- MAP2K4: disease progression, IEP PMID:22165133
- MAPK1: EXP from CTD PMID:22580338 | treatment, ISO PMID:22139534
- MAPK3: EXP from CTD PMID:22580338
- MAPK9: EXP from CTD PMID:21779479; IEP PMID:25205654
- MED28: EXP from CTD PMID:21942447
- MET: EXP from CTD PMID:20080979 | disease progression, IEP PMID:22704061
- MIR100: EXP from CTD PMID:19487542
- MIR106A: EXP from CTD PMID:19487542
- MIR125A: EXP from CTD PMID:19487542
- MIR130A: EXP from CTD PMID:19487542
- MIR130B: EXP from CTD PMID:19487542
- MIR136: ameliorates, IMP PMID:28656883
- MIR148B: EXP from CTD PMID:19487542
- MIR152: IEP PMID:23574937
- MIR155: EXP from CTD PMID:19487542; IEP PMID:27856635
- MIR181C: EXP from CTD PMID:19487542
- MIR181D: EXP from CTD PMID:19487542
- MIR18B: EXP from CTD PMID:19487542
- MIR193A: exacerbates, IEP PMID:25232258; IMP PMID:24469061; IMP PMID:30685413
- MIR197: EXP from CTD PMID:19487542
- MIR19A: EXP from CTD PMID:19487542
- MIR203A: EXP from CTD PMID:19487542
- MIR205: EXP from CTD PMID:19487542
- MIR20B: EXP from CTD PMID:19487542
- MIR21: EXP from CTD PMID:26101800 | ameliorates, IMP PMID:18270520 | treatment, IMP PMID:32736696
- MIR2110: EXP from CTD PMID:38477013
- MIR221: EXP from CTD PMID:19487542
- MIR222: EXP from CTD PMID:19487542
- MIR224: EXP from CTD PMID:19487542; IEP PMID:25919696
- MIR30A: EXP from CTD PMID:19487542
- MIR30E: EXP from CTD PMID:19487542
- MIR31: EXP from CTD PMID:19487542 | disease progression, HEP PMID:26497852 | treatment, IEP PMID:30108104; IMP PMID:27174918
- MIR335: IDA PMID:21822301
- MIR342: EXP from CTD PMID:19487542
- MIR346: EXP from CTD PMID:27501413
- MIR34B: EXP from CTD PMID:19487542
- MIR34C: EXP from CTD PMID:19487542
- MIR370: EXP from CTD PMID:19487542
- MIR494: IEP PMID:30314946; IEP PMID:35117781
- MIR503: EXP from CTD PMID:19487542
- MIR519C: EXP from CTD PMID:20233879
- MIR532: EXP from CTD PMID:19487542
- MIR564: EXP from CTD PMID:19487542
- MIR595: EXP from CTD PMID:19487542
- MIR638 (microRNA 638): EXP from CTD PMID:19487542
- MIR885: EXP from CTD PMID:27738331
- MIR96 (microRNA 96): EXP from CTD PMID:19487542
- MIR99A (microRNA 99a): EXP from CTD PMID:19487542
- MIR99B: EXP from CTD PMID:19487542
- MKI67: IEP PMID:20388395
- MLH1: EXP from CTD PMID:17717427
- MMP1: EXP from CTD PMID:12538496
- MMP10: EXP from CTD PMID:22022614
- MMP13: IEP PMID:18709334
- MMP2: EXP from CTD PMID:16475674; IEP PMID:18665467; ISO PMID:16158251 | disease progression, IEP PMID:12173379
- MMP24: EXP from CTD PMID:27869830
- MMP3: ISO PMID:16158251
- MMP9: EXP from CTD PMID:15659795; IAGP PMID:17346338; IEP PMID:16033831; 4 more | disease progression, IEP PMID:12173379; IEP PMID:17378244 | severity, HEP PMID:26546437
- MNX1-AS1: EXP from CTD PMID:28114269
- MSH2: IEP PMID:17390069
- MST1: EXP from CTD PMID:28114269
- MTDH: EXP from CTD PMID:19111877
- MTHFR: EXP from CTD PMID:17704422
- MTOR (mechanistic target of rapamycin kinase): ISO PMID:23149918
- MUC1: IMP PMID:12941828; IMP PMID:16707592 | disease progression, IEP PMID:10390012
- MUC4: ISO PMID:10918186
- MUC5AC: IEP PMID:16124042
- MUC6: disease progression, IEP PMID:18410610
- MYC: EXP from CTD PMID:22321834
- MYLK: EXP from CTD PMID:12970723
- NAGK: EXP from CTD PMID:17085005
- NCOA1: EXP from CTD PMID:21080969
- NDC80: disease progression, HEP PMID:31173190
- NDRG1: EXP from CTD PMID:15867226
- NECTIN2: EXP from CTD PMID:29321541
- NFE2L2: EXP from CTD PMID:32682831
- NFKB1: IEP PMID:17974971
- NFKBIA: IDA PMID:23093296
- NME1: EXP from CTD PMID:15928304; IEP PMID:7622307
- NME2: resistance, ISO PMID:8621239
- NOS2: IEP PMID:15222037; ISO PMID:12660813 | disease progression, IEP PMID:14991947
- NOS3: IEP PMID:14672505 | susceptibility, IAGP PMID:12445681; IAGP PMID:14623178
- NPPA: EXP from CTD PMID:18717826
- NSUN6: EXP from CTD PMID:28114269
- OGN: EXP from CTD PMID:17085005
- OLIG2: HEP PMID:27340107
- ORAI1 (ORAI calcium release-activated calcium modulator 1): treatment, IMP PMID:27431311
- OSM: EXP from CTD PMID:21937440
- PCNA: IEP PMID:9143022
- PDE5A: EXP from CTD PMID:12972520
- PDGFB: IEP PMID:16596190
- PDGFRB: IEP PMID:14593398; IMP PMID:15994946
- PEBP1: IEP PMID:12813171
- PIK3C2B: EXP from CTD PMID:21986133
- PIK3CA: EXP from CTD PMID:29106415 | treatment, IAGP PMID:23302486
- PIK3R3: IMP PMID:24837077
- PLAU: EXP from CTD PMID:16475674
- PLAUR (plasminogen activator, urokinase receptor): EXP from CTD PMID:15659795; ISO PMID:22577342
- PLOD2: ameliorates, IMP PMID:29072684
- PML: EXP from CTD PMID:29335545
- PMS2: EXP from CTD PMID:17717427
- PPARA: EXP from CTD PMID:34380243
- PPIA: EXP from CTD PMID:21956400
- PRNP: EXP from CTD PMID:17387271
- PROX1 (prospero homeobox 1): EXP from CTD PMID:17415710
- PRSS8 (serine protease 8): IEP PMID:12518323
- PSMD10: disease progression, HDA PMID:25009298
- PTCH1: IEP PMID:20230186
- PTEN: EXP from CTD PMID:10978354; ISO PMID:18381417
- PTGIS: exacerbates, HEP PMID:22109564
- PTGS2: EXP from CTD PMID:16489006; IEP PMID:18663571; IEP PMID:18797196; 3 more
- PTK2: ISO PMID:15930288; ISO PMID:16547501
- PTPRT: disease progression, HDA PMID:25009298
- PXN: EXP from CTD PMID:18492274
- RAC1: EXP from CTD PMID:18506888
- RAD52: susceptibility, IAGP PMID:29245274
- RAMP2: ISO PMID:31754214
- RB1: EXP from CTD PMID:27137931
- RECK (reversion inducing cysteine rich protein with kazal motifs): EXP from CTD PMID:17233834
- RHOA: IEP PMID:12808121
- RHOC: EXP from CTD PMID:18230616; IEP PMID:12808121
- RIT1 (Ras like without CAAX 1): ameliorates, IMP PMID:30348939
- ROR1: EXP from CTD PMID:28114269
- RPS6KA3: EXP from CTD PMID:21488662
- RXRA: ISO PMID:15318950
- S100A4: EXP from CTD PMID:21636539
- SCHLAP1: EXP from CTD PMID:24076601
- SERPINA1: EXP from CTD PMID:17085005
- SERPINB5: EXP from CTD PMID:19514085
- SERPINC1: ISO PMID:16440418 | treatment, IDA PMID:16440418
- SERPINF1: IEP PMID:15313905
- SIRT1 (sirtuin 1): EXP from CTD PMID:27793039
- SIX1: IMP PMID:23435380
- SLC39A4: EXP from CTD PMID:20957146
- SLC39A6: EXP from CTD PMID:12839489
- SLC3A2: IEP PMID:19018776
- SLC7A11: EXP from CTD PMID:19015640
- SLC7A5: IEP PMID:19018776
- SLCO1B1: ISO PMID:16895976
- SLCO1B3: ISO PMID:16895976
- SMAD4: disease progression, IAGP PMID:10340381
- SMO: IEP PMID:23098507
- SNAI1: EXP from CTD PMID:22580338
- SNAI2: EXP from CTD PMID:22580338
- SNCG: IAGP PMID:16140929; IEP PMID:16821081
- SOD2 (superoxide dismutase 2): EXP from CTD PMID:12538496
- SOX30: IEP PMID:29739711
- SOX9: EXP from CTD PMID:32682831
- SP1: EXP from CTD PMID:12538496
- SPA17: IEP PMID:19744347
- SPP1: EXP from CTD PMID:22407340; ISO PMID:16474180
- SRC: IEP PMID:7687314
- SREBF2: EXP from CTD PMID:30394316
- SRF: disease progression, HDA PMID:25009298
- SRSF1: EXP from CTD PMID:17085005
- SRSF2: severity, IEP PMID:29278882
- SRSF5: IEP PMID:23748175
- SRSF6: IEP PMID:23748175
- ST14: IEP PMID:17456594; IEP PMID:18813126
- STAT1 (signal transducer and activator of transcription 1): EXP from CTD PMID:29147627
- STAT3: EXP from CTD PMID:21937440; IDA PMID:17382154; IEP PMID:12131365 | treatment, IMP PMID:16540670
- STAT5A (signal transducer and activator of transcription 5A): disease progression, IEP PMID:23660011
- STIM1 (stromal interaction molecule 1): ameliorates, IMP PMID:28713917; IMP PMID:32165272; IPI PMID:32483465 | exacerbates, IEP PMID:32483465 | treatment, IMP PMID:27431311
- SULT1E1: ISO PMID:16895976
- TBCB: EXP from CTD PMID:17085005
- TBX5 (T-box transcription factor 5): disease progression, HDA PMID:25009298
- TCF3: disease progression, IDA PMID:26212009
- TCL1B (TCL1 family AKT coactivator B): EXP from CTD PMID:20228224
- TET2: HEP PMID:33552282
- TFPI2: EXP from CTD PMID:17372906 | disease progression, HDA PMID:25009298
- TGFB1: EXP from CTD PMID:23146760
- TGFBR1: IMP PMID:12808151
- TGFBR2: EXP from CTD PMID:16489006; IMP PMID:12808151
- TGIF1: EXP from CTD PMID:29746904
- TIMP1 (TIMP metallopeptidase inhibitor 1): IEP PMID:17407159
- TIMP2 (TIMP metallopeptidase inhibitor 2): IMP PMID:17505812
- TLR4 (toll like receptor 4): EXP from CTD PMID:22180778
- TNC: IEP PMID:16928692
- TNF: EXP from CTD PMID:23431386
- TNFAIP8: EXP from CTD PMID:21969086
- TNFRSF11A: IEP PMID:16752412
- TNFRSF11B (TNF receptor superfamily member 11b): IEP PMID:23167338
- TNFSF10: EXP from CTD PMID:21209944
- TP53: EXP from CTD PMID:17949449; IEA from GAD PMID:15118671; ISO PMID:21854749; 1 more
- TP63: EXP from CTD PMID:15875781
- TPM4: EXP from CTD PMID:17085005
- TTR: IEP PMID:20957082; IEP PMID:33739034 | treatment, IEP PMID:28730771
- TWIST1: EXP from CTD PMID:19806464
- TXN: EXP from CTD PMID:30396169
- TXNDC5: EXP from CTD PMID:17085005
- TYMP: EXP from CTD PMID:11103787; IEP PMID:18441329
- TYMS (thymidylate synthetase): disease progression, IAGP PMID:25677447
- UCHL3: EXP from CTD PMID:17085005
- VCAM1: IEP PMID:12923961
- VDR: IAGP PMID:9613456
- VEGFA: EXP from CTD PMID:15659795; IMP PMID:19064974
- VIM: EXP from CTD PMID:17085005 | treatment, IEP PMID:27431311
- VIP: EXP from CTD PMID:19189304
- XPC: EXP from CTD PMID:27777383
- XRCC1 (X-ray repair cross complementing 1): susceptibility, IAGP PMID:16596238
- YAP1: EXP from CTD PMID:28114269
- YWHAE: EXP from CTD PMID:17085005
- ZFHX3: exacerbates, IAGP PMID:33479213
- ZNF382: disease progression, HDA PMID:25009298

Shown not to apply (1):
- TYR (tyrosinase): no association, IEP PMID:11092039

Further genes annotated to more specific terms (136):
CCNH, BTK, BRIP1, MIR141, ARHGAP5, ASXL1, KLF7, SYT13, ARID2, FOSL2, DOCK6, TSC2, EPHA2, EBAG9, PDPK1, MACIR, NRAS, PDGFA, SOCS2, AQP3, FBXW7, PTPRB, LRRC59, CYCS, FGFR2,
COMT, TOP2A, CTNNA1, SERPINA10, BIRC5, ACKR1, RPTOR, BAMBI, FOXP1, GPX3, IL13, AGAP2-AS1, FLT3, MAP3K1, RICTOR, CCNG1, AZGP1, ALOX12, VEGFC, BARHL2, MIR34A, MIR223, SKP2, FOXA1, CXCL10,
PDPN, PDGFD, PTPN13, SFN, MIR200B, FASN, CBLB, CLDN1, MIR196A2, MSLN, CLPTM1L, TSHR, CXCL8, SOCS3, RUNX1, SF3B4, ENPP1, BAG1, TERT, VEGFD, AICDA, FGF1, ITGAV, PIP5K1A, PPARG,
NF2, GRIK2, BIK, HILPDA, TIMP4, CHD4, BRD7, TP53BP1, NCAM1, CA9, GPC3, PREX1, NTRK3, ADAM28, CBL, MAP3K8, CRP, WRAP53, SLIT2, IQSEC1, CDKN1B, RNF43, PIK3CB, MIR187, PMP22,
ABCA13, TES, PCDH1, PTGER2, CASP9, RELA, MT1A, MIR744, STK11, CTTN, TRMT11, MIR597, TIMP3, RBM10, MUC3A, CD40, HMGB1, CA12, MIR200C, IER2, MIR423, RET, SLC22A10, RASSF2, MTA1,
ERRFI1, ING4, MAP2K7, MPL, HMBS, SOX2, KCNJ12, PAGR1, POU5F1, COL10A1, OGG1

Disease: Neoplasm Metastasis
The transfer of a neoplasm from one organ or part of the body to another remote from the primary site.
Identifier: DOID:9000965
Synonyms: Metastases; Metastasis; Neoplasm Metastases
Parent terms: is a Neoplastic Processes
Child terms with annotated genes: Lymphatic Metastasis (163); Liver Metastasis (51); Bone Metastasis (7); Circulating Neoplastic Cells (1); Neoplasm Seeding (1); Neoplasm Micrometastasis (1); lung metastasis (33); brain metastasis (2)
